Phenotype: spinal cord interneuron
Species: Danio rerio
Database: ZFIN single-gene phenotypes, by affected structure or process
Description: A CNS interneuron located in the spinal cord.
Identifier: ZFA:0000778
Synonyms: interneurons spinal cord
Parent terms: is a CNS interneuron; part of spinal cord
Child terms with annotated genes: CoPA (5); CoSA (3); VeLD (12); DoLA (2); CiD (6); CiA (1); cerebrospinal fluid contacting neuron (15)
Aspect: zebrafish anatomy

Genes whose perturbation gives this phenotype (21):
- ap1s1 (adaptor related protein complex 1 subunit sigma 1): (decreased amount) WT + MO1-ap1s1 ZDB-PUB-081217-12
- brd2a (bromodomain containing 2a): (spatial pattern) AB + MO3-brd2a ZDB-PUB-170528-4; (mislocalised) AB + MO3-brd2a ZDB-PUB-170528-4
- cdh2 (cadherin 2, type 1, N-cadherin (neuronal)): (disorganized) cdh2<tj250a/tj250a> ZDB-PUB-970210-17
- drd4a (dopamine receptor D4a): (increased amount) nns5Tg + MO1-drd4a + MO2-drd4a ZDB-PUB-130703-35
- evx1 (even-skipped homeobox 1): (decreased distribution) evx1<i232/i232> ZDB-PUB-160222-2
- evx2 (even-skipped homeobox 2): (decreased distribution) evx2<sa140/sa140> ZDB-PUB-160222-2; (absent) evx2<sa140/sa140> ZDB-PUB-160222-2
- fbxo5 (F-box protein 5): (decreased amount) fbxo5<x1/x1> ZDB-PUB-130514-1
- fmr1 (fragile X messenger ribonucleoprotein 1): (ventral region increased amount) fmr1<hu2787/hu2787> ZDB-PUB-221122-14
- gjd1a (gap junction protein delta 1a): (synapse absent) gjd1a<fh436/fh436>; zf206Et (AB/TU) ZDB-PUB-170523-6; (synapse assembly arrested) gjd1a<fh436/+>; gjd1a<fh360/+>; zf206Et (AB/TU) ZDB-PUB-170523-6; (synapse absent) gjd1a<fh436/+>; gjd1a<fh360/+>; zf206Et (AB/TU) ZDB-PUB-170523-6; 3 more
- gjd2a: (synapse absent) gjd2a<fh437/fh437>; zf206Et (AB/TU) ZDB-PUB-170523-6; (synapse assembly arrested) gjd2a<fh437/fh437>; zf206Et (AB/TU) ZDB-PUB-170523-6
- glra4a (glycine receptor, alpha 4a): (glutamatergic neuron decreased amount) nns1Tg + MO1-glra4a ZDB-PUB-120112-3; (decreased amount) WT + MO1-glra4a ZDB-PUB-060616-43; (glycinergic neuron decreased amount) WT + MO1-glra4a ZDB-PUB-120112-3; 1 more
- isl1a (ISL LIM homeobox 1a): (decreased amount) sb4Tg + MO3-isl1a ZDB-PUB-140826-11
- nkx2-9 (NK2 homeobox 9): (cellular quality) WT + MO1-nkx2.9 ZDB-PUB-100719-30
- olig2 (oligodendrocyte lineage transcription factor 2): (cellular quality) WT + MO5-olig2 ZDB-PUB-100719-30
- racgap1 (Rac GTPase activating protein 1): (spatial pattern) racgap1<ta52a/ta52a> ZDB-PUB-160625-7
- slc16a2 (solute carrier family 16 member 2): (decreased amount) AB + MO5-slc16a2 ZDB-PUB-140601-8
- slc6a9 (solute carrier family 6 member 9): (calcium(2+) bilateral symmetry) slc6a9<chk1/chk1>; jf5Tg ZDB-PUB-231115-4; (neuronal action potential spatial distribution of a process) slc6a9<chk1/chk1>; jf5Tg ZDB-PUB-231115-4; (neuronal action potential decreased frequency) slc6a9<chk1/chk1>; jf5Tg ZDB-PUB-231115-4
- sulf2a (sulfatase 2a): (cell fate specification increased occurrence) WT + MO1-sulf2a ZDB-PUB-210110-5; (increased amount) WT + MO1-sulf2a ZDB-PUB-210110-5; (cell fate specification increased occurrence) vu17Tg + MO1-sulf2a ZDB-PUB-210110-5; 7 more
- tal2 (T-cell acute lymphocytic leukemia 2): (cellular quality) WT + MO1-tal2 ZDB-PUB-100719-30
- tjp1b (tight junction protein 1b): (synapse decreased amount) tjp1b<b1435/b1435>; zf206Et (AB/TU) ZDB-PUB-220722-2; (gap junction absent) tjp1b<b1370/b1370>; zf206Et (AB/TU) ZDB-PUB-180807-11; (synapse assembly decreased process quality) tjp1b<b1435/b1435>; zf206Et (AB/TU) ZDB-PUB-220722-2; 4 more
- washc5 (WASH complex subunit 5): (morphology) WT + MO1-washc5 ZDB-PUB-061227-37

Further genes annotated to more specific terms (27):
- adrb1 (adrenoceptor beta 1)
- adrb2b (adrenoceptor beta 2, surface b)
- ascl1a (achaete-scute family bHLH transcription factor 1a)
- ascl1b (achaete-scute family bHLH transcription factor 1b)
- cfap298 (cilia and flagella associated protein 298)
- crb1 (crumbs cell polarity complex component 1)
- dcc (DCC netrin 1 receptor)
- dla (deltaA)
- dll4 (delta like canonical Notch ligand 4)
- dolk (dolichol kinase)
- espn (espin)
- fzd3a (frizzled class receptor 3a)
- gata2a (GATA binding protein 2a)
- gata3 (GATA binding protein 3)
- kif11 (kinesin family member 11)
- lfng (LFNG O-fucosylpeptide 3-beta-N-acetylglucosaminyltransferase)
- mib1 (MIB E3 ubiquitin protein ligase 1)
- nkx6-1 (NK6 homeobox 1)
- notch1a (notch receptor 1a)
- nrg1 (neuregulin 1)
- pkd2l1 (polycystic kidney disease 2-like 1)
- psen1 (presenilin 1)
- psen2 (presenilin 2)
- scrib (scribble planar cell polarity protein)
- sspo (SCO-spondin)
- tal1 (T-cell acute lymphocytic leukemia 1)
- vangl2 (VANGL planar cell polarity protein 2)
